Organism: Mus musculus
Source: Alliance of Genome Resources curated wild-type expression
Aspect: anatomical structure

Genes expressed here (14):
- Afp (alpha fetoprotein): (TS15, RT-PCR) PMID:15005571
- Bmp4 (bone morphogenetic protein 4): (TS13, RNA in situ) PMID:12351178
- Cebpb (CCAAT/enhancer binding protein beta): (TS15, RT-PCR) PMID:15005571
- Foxa1 (forkhead box A1): (TS15, RT-PCR) PMID:15005571
- Foxa2 (forkhead box A2): (TS15, immunohistochemistry) PMID:15261829; (TS14, immunohistochemistry) PMID:15261829; 1 more
- Foxf1 (forkhead box F1): (TS15, knock-in reporter) PMID:11809759
- Hhex (hematopoietically expressed homeobox): (TS13, RNA in situ) PMID:19913509
- Hnf1a (HNF1 homeobox A): (TS15, RT-PCR) PMID:15005571
- Hnf1b (HNF1 homeobox B): (TS15, RT-PCR) PMID:15005571
- Hnf4a (hepatic nuclear factor 4, alpha): (TS15, RT-PCR) PMID:15005571
- Lhx2 (LIM homeobox protein 2): (TS15, RNA in situ) PMID:15261829; (TS14, RNA in situ) PMID:15261829
- Mttp (microsomal triglyceride transfer protein): (TS15, RNA in situ) PMID:10744773
- Onecut1 (one cut domain, family member 1): (TS15, RT-PCR) PMID:15005571
- Pitx2 (paired-like homeodomain transcription factor 2): (TS15, RNA in situ) PMID:9708732

Structure: septum transversum hepatic component
Identifier: EMAPA:16319
Parent terms: part of septum transversum
